# autosomal recessive nonsyndromic deafness 53

Organism: Rattus norvegicus
Source: Rat Genome Database disease ontology annotations
Evidence codes: ISO sequence orthology

An autosomal recessive nonsyndromic deafness that is characterized by prelingual onset with severe to profound, stable hearing loss and has material basis in mutation in the COL11A2 gene on chromosome 6p21.

Genes annotated directly (1):
- Col11a2 (collagen type XI alpha 2 chain): ISO from CTD; ISO from OMIM; ISO from ClinVar PMID:10677296

Identifier: DOID:0110509
Synonyms: autosomal recessive deafness 53; AUTOSOMAL RECESSIVE NONSYNDROMIC HEARING LOSS 53; DFNB53
Parent terms: is a autosomal recessive nonsyndromic deafness
